Organism: Macaca mulatta
Source: Gene Ontology annotations
Aspect: biological process
Evidence codes: IBA biological aspect of ancestor; IEA electronic annotation

Genes annotated directly (1):
- UNG (uracil DNA glycosylase): involved in, IBA; IEA

GO term: base-excision repair, AP site formation via deaminated base removal
A base-excision repair, AP site formation process occurring via excision of a deaminated base.
Identifier: GO:0097510
Parent terms: is a base-excision repair, AP site formation
